Organism: Homo sapiens
Source: Harmonizome dataset HPO Gene-Disease Associations
Set type: phenotype
Association: gene-phenotype associations by mapping disease genes to disease phenotypes
Measurement: association by data aggregation

Genes (32):
B3GALNT2 B3GNT1 BCOR BEST1 CAPN5 COL11A1 COL18A1 COL2A1 COL4A1 COL9A1 COL9A2 COL9A3 COX7B CRPPA ERBB3 FKRP FKTN FZD4 HCCS LARGE1 LRP5 NDP POMGNT1 POMGNT2 POMK
POMT1 POMT2 PROC RB1 RXYLT1 TSPAN12 TTR

Gene list: abnormality of the vitreous humor
An anomaly of the vitreous body. (Human Phenotype Ontology, HP_0004327)
Link: http://compbio.charite.de/hpoweb/showterm?id=HP:0004327
